Organism: Candidozyma auris
Source: Gene Ontology annotations
Aspect: biological process
Evidence codes: IEA electronic annotation; IMP mutant phenotype

Genes annotated directly (5):
- GCN5 (histone acetyltransferase GCN5): acts upstream of or within, IMP PMID:40066990
- KRE6b: acts upstream of or within, IMP PMID:40628778
- KRE6: acts upstream of or within, IMP PMID:40628778
- B9J08_000510: acts upstream of or within, IEA
- B9J08_000288: acts upstream of or within, IEA

Further genes annotated to more specific terms (5):
FKS1, XOG1, B9J08_000384, B9J08_000614, PGA4

GO term: fungal-type cell wall biogenesis
A cellular process that results in the biosynthesis of constituent macromolecules, assembly, and arrangement of constituent parts of a fungal-type cell wall. The fungal-type cell wall contains beta-glucan and may contain chitin.
Identifier: GO:0009272
Parent terms: is a cell wall biogenesis; is a fungal-type cell wall organization or biogenesis
Child terms with annotated genes: fungal-type cell wall polysaccharide biosynthetic process (3); ascospore wall biogenesis (2); fungal-type cell wall beta-glucan metabolic process (4); fungal-type cell wall assembly (1)
